Structure: URADL
Species: Caenorhabditis elegans
Database: WormBase anatomy annotations
Description: Ring motor neuron
Identifier: WBbt:0004940
Parent terms: is a URA; is a head neuron; part of anterior ganglion (post)

Genes expressed here (29):
- unc-103 (Cyclic nucleotide-binding domain-containing protein;Potassium voltage-gated channel unc-103): WBPaper00027020
- unc-9 (Innexin;Innexin unc-9): WBPaper00034741
- daf-9 (3-ketosteroid oxygenase;Cytochrome P450): WBPaper00005086
- srh-15 (Serpentine Receptor, class H): WBPaper00060815
- cfi-1 (AT-rich interactive domain-containing protein cfi-1): WBPaper00005226 | enriched, WBPaper00065841
- tax-2 (Cyclic nucleotide-binding domain-containing protein): uncertain, WBPaper00060815
- flp-22 (SPSAKWMRF-amide 3): WBPaper00024197
- unc-17 (Vesicular acetylcholine transporter unc-17): WBPaper00049020; WBPaper00060815 | enriched, WBPaper00065841
- dop-6 (G-protein coupled receptors family 1 profile domain-containing protein): WBPaper00050525; WBPaper00060815
- smp-2 (Sema domain-containing protein): uncertain, WBPaper00005258
- glr-5 (GLutamate Receptor family (AMPA)): WBPaper00004567 | enriched, WBPaper00065841
- sox-2 (HMG box domain-containing protein;Transcription factor sox-2): WBPaper00047042; WBPaper00048517 | enriched, WBPaper00065841
- frpr-18 (FMRFamide peptide receptor frpr-18): WBPaper00050063
- egl-43 (Zinc finger protein egl-43): WBPaper00003422 | enriched, WBPaper00065841
- unc-86 (Transcription factor unc-86): WBPaper00001357; WBPaper00060123; WBPaper00060815 | enriched, WBPaper00065841
- flp-21 (GLGPRPLRF-amide): WBPaper00006174; WBPaper00024197; WBPaper00050713
- glr-4 (GLutamate Receptor family (AMPA)): WBPaper00004567; WBPaper00060815 | enriched, WBPaper00065841
- ceh-31 (Homeobox protein ceh-31): WBPaper00060123 | enriched, WBPaper00065841
- acr-2 (Acetylcholine receptor subunit beta-type acr-2): WBPaper00060815
- lim-7 (LIM/homeobox protein lim-7): WBPaper00032477
- lin-41 (Protein lin-41): WBPaper00061922
- exc-7 (RRM domain-containing protein): WBPaper00058767
- unc-7 (Innexin;Innexin unc-7): WBPaper00034741
- ace-4 (Carboxylic ester hydrolase): WBPaper00049020
- nlg-1 (Carboxylesterase type B domain-containing protein;Neuroligin-1): WBPaper00035615; WBPaper00038444 | enriched, WBPaper00065841
- ace-3 (Carboxylic ester hydrolase): WBPaper00049020
- cho-1 (High-affinity choline transporter 1): WBPaper00049020 | enriched, WBPaper00065841
- lgc-38 (Gamma-aminobutyric acid receptor subunit beta): WBPaper00050266 | enriched, WBPaper00065841
- wrk-1 (Ig-like domain-containing protein): uncertain, WBPaper00033047

Genes expressed here: WBPaper00060123 (13):
ceh-89, ceh-82, ceh-58, ceh-100, ceh-39, ceh-44, ceh-41, ceh-30, ceh-48, ceh-38, ceh-74, ceh-21, ceh-88

Genes expressed here: WBPaper00060815 | enriched, WBPaper00065841 (4):
- acr-5 (Acetylcholine receptor subunit alpha-type acr-5)
- flp-32 (FMRF-Like Peptide)
- glr-8 (Ionotropic glutamate receptor L-glutamate and glycine-binding domain-containing protein)
- ocr-2 (Ion transport domain-containing protein)

Genes expressed here: enriched, WBPaper00065841 (371):
gfrl-1, F59F3.6, mks-5, C29F7.1, mihp-1, M7.12, F58H7.1, iglr-3, gar-3, bbs-5, dmsr-6, C01C4.3, K10D6.4, nhr-186, nssp-73, scd-2, lgc-20, C30A5.4, F28E10.1, clc-7, flp-15, glb-4, ccep-290, lin-18, mec-9,
C14F11.7, ift-81, lad-2, dyf-2, col-163, zchc-1A, F26F2.10, ifta-2, DH11.5, wdr-60, ZC449.8, cyp-23A1, cil-7, neto-1, glb-29, C06E4.2, T19C4.5, brc-2, C14A11.2, dyf-3, dyf-13, twk-3, ser-5, ser-6, C40H5.2,
mgl-1, C45G9.11, ZK742.6, T10B10.4, ift-74, nlp-79, dyf-1, twk-46, F09E10.6, lgc-10, dmsr-2, flp-12, che-3, ZK757.10, acc-4, nssp-67, exp-2, ten-1, C54D10.5, E01G4.7, osm-6, lron-5, F38B6.2, F36D4.4, kcnl-2,
nphp-4, daf-37, inx-19, ZC13.2, ifta-1, bbs-8, ptl-1, nlp-1, Y53F4B.51, tph-1, paf-1, twk-25, ift-139, Y54G2A.16, asic-1, T21C9.11, bbs-2, nlp-88, ast-1, Y105E8A.1, ugt-50, egl-2, C51E3.10, C33A12.4, M7.8,
cam-1, kin-4, R11G1.1, daf-7, twk-29, C03B1.2, npr-1, T25B9.3, lin-39, fbxa-24, dop-5, F46C5.4, F46B3.2, acr-19, nssp-50, F46C5.7, tag-180, amt-3, che-13, T10H10.2, nep-1, nlp-11, Y45G5AM.6, gnrr-5, glam-3,
ZK757.2, trp-4, gbb-2, npr-6, try-3, wrt-9, bas-1, nspg-4, C50B8.5, gogo-1, lgc-57, Y37E11AL.1, sol-1, C05G5.5, R12G8.1, Y102A11A.9, cysl-1, F56F3.7, bbs-1, C44H4.6, F53A2.1, cdh-12, cutl-15, mtcl-1, irk-2,
lgc-58, C09E7.10, lst-5, tbb-4, kvs-5, C06E7.2, C27A2.8, dyf-11, osm-1, egl-26, C04C3.6, F49E12.8, glb-28, F23C8.13, F13E9.11, Y50D4B.1, picc-1, frpr-15, aqp-6, syd-1, mapk-15, F45H10.5, che-2, F13E6.2, nca-2,
nlp-69, nssp-86, nekl-4, ZK1320.13, grl-9, hot-4, lron-11, ift-20, plc-1, nlp-55, cca-1, srab-4, F09E10.7, dmsr-3, amt-2, lron-15, txt-13, nssp-2, shc-2, frpr-19, tba-9, cutl-22, jkk-1, R11F4.2, snt-2,
lgc-46, C10C6.12, Y44A6D.5, tbx-2, npr-22, npr-3, bbs-9, AH9.6, dat-1, Y64G10A.7, F58A3.4, lin-25, kin-32, W03F9.4, cal-1, Y17D7C.9, F35C8.9, H01G02.3, B0198.3, F54C9.7, ZC404.15, npr-18, smd-1, arrd-17, twnk-1,
ptp-8, lgc-39, C30A5.16, agr-1, hst-3.2, F47G4.5, R13H4.5, ser-1, C08F1.8, flp-9, fmil-1, K08F8.7, efhc-1, ZK185.2, nphp-2, frpr-9, flp-33, madd-4, cat-6, abts-1, R05G6.10, alr-1, ttll-11, nlp-45, srsy-2,
F46F2.4, pfut-1, rabr-2, F57B1.5, acr-20, lrch-1, cfz-2, B0252.5, ksr-1, cha-1, F36D4.1, hot-9, del-3, exp-1, T05E7.4, C33B4.4, nssp-28, tmem-189, acs-24, che-12, sng-1, dyf-6, dbn-1, ctdh-1, fbxc-41,
F18G5.6, K07F5.8, Y53F4B.12, C31H2.14, acr-18, Y52B11A.4, arrd-23, cat-1, dyf-18, twk-43, tiam-1, dyf-5, set-11, nlp-35, C30B5.6, nlp-68, igcm-4, shw-3, npr-19, cdkl-1, cle-1, C05D9.4, acc-2, sprr-2, H35N09.1,
twk-13, npr-15, C37A5.11, F59B10.2, F46C5.2, F32D1.3, dop-2, F31B12.3, C04A11.2, npr-28, R10F2.4, E01G4.5, C14A11.5, F40G12.2, ZK816.1, W05B10.6, fmi-1, best-9, Y97E10AL.1, npr-2, lgc-53, die-1, lgc-9, fkh-8, bam-2,
R11G1.7, unc-58, gcy-37, nssp-10, mks-3, del-2, che-11, T08G11.3, kal-1, lgc-49, C50D2.6, C09G1.4, F56F11.1, grl-8, cla-1, linc-165, maph-9, col-99, nssp-68, shw-1, unc-105, D2007.2, best-23, lgc-40, hlh-8,
egl-23, C06C3.3, pes-4, lgc-54, Y44A6D.6, nlp-47, M03F8.6, ncx-4, osm-12, F14B6.2, flp-4, cat-2, glb-14, pkc-2, ptrg-1, mab-23, Y119D3B.10, nhr-138, vab-3, C31H5.7, osm-5
